Relations of Homo sapiens PEX5L in MSigDB transcription factor motif sets, through Pathway Commons

PEX5L has its expression controlled by FOXA1; FOXO4; HMGA1; MAZ; NF1; NFE2L1; SREBF1.